GO term: integrin complex
Species: Gallus gallus
Database: Gene Ontology annotations
Description: A protein complex that is composed of one alpha subunit and one beta subunit, both of which are members of the integrin superfamily of cell adhesion receptors; the complex spans the plasma membrane and binds to extracellular matrix ligands, cell-surface ligands, and soluble ligands.
Identifier: GO:0008305
Parent terms: is a protein complex involved in cell adhesion; is a plasma membrane signaling receptor complex
Child terms with annotated genes: integrin alpha1-beta1 complex (2); integrin alpha2-beta1 complex (2); integrin alpha3-beta1 complex (2); integrin alpha4-beta1 complex (2); integrin alpha4-beta7 complex (2); integrin alpha5-beta1 complex (2); integrin alpha6-beta1 complex (2); integrin alpha6-beta4 complex (1); integrin alpha7-beta1 complex (1); integrin alpha9-beta1 complex (2); integrin alpha10-beta1 complex (1); integrin alpha11-beta1 complex (2); integrin alphav-beta1 complex (2); integrin alphav-beta3 complex (2); integrin alphav-beta5 complex (2); integrin alphav-beta6 complex (2); integrin alphav-beta8 complex (2); integrin alphaL-beta2 complex (1); integrin alphaM-beta2 complex (1); integrin alphaX-beta2 complex (1); integrin alphaD-beta2 complex (1); integrin alphaE-beta7 complex (1); integrin alphaIIb-beta3 complex (2)
Aspect: cellular component
Evidence codes: IBA biological aspect of ancestor; IEA electronic annotation

Genes annotated directly (1):
- ITGB3 (integrin subunit beta 3): part of, IBA; IEA

Genes annotated directly: part of, IEA (9):
ITGA6, ITGA11, A0A8V0ZI40, ITGA2B, ITGA9, ITGA4, ITGA1, ITGAV, ITGA2

Genes annotated directly: part of, IEA; IBA (4):
ITGA3, ITGA7, ITGA8, ITGAD

Genes annotated directly: part of, IBA (6):
ITGB1, ITGBL1, ITGB2, ITGB4, ITGB5, LOC107049666

Further genes annotated to more specific terms (2):
- ITGB6 (integrin subunit beta 6)
- ITGB8 (integrin subunit beta 8)
